Organism: Homo sapiens
Source: Harmonizome dataset Reactome Pathways
Set type: pathway
Association: protein-pathway associations from curated pathways
Measurement: association by literature curation

Genes (78):
FMO2, CYP4F8, CYP2A13, ADH1A, FDXR, ALDH1A1, NCOA2, CYP3A4, PAOX, ALDH2, ACSS2, POMC, CYP7A1, ADH4, CYP2U1, CYP39A1, CYP19A1, CYP4A11, CYP21A2, MAOB, CYP2E1, ADH1B, CYP46A1, CYP26A1, CYP17A1,
CYP4B1, CYP4F11, CYP7B1, CYP2C18, CYP11B2, CYP11A1, CYP2D6, CYP2B6, FMO1, CYP2R1, CYP4F12, NR1H4, RXRA, CYP24A1, FMO3, CYP1A2, PTGIS, MAOA, PTGS1, SMOX, NCOA1, TBXAS1, CYP26B1, CYP2S1, CYP2A7,
CYP3A7, CYP3A5, CYP27A1, CYP3A43, CYP8B1, CYP11B1, CYP2C8, CYP2J2, FDX1, CYP4F3, CYP4F2, ADH1C, CYP27B1, ACSS1, FDX2, CYP4F22, ADH6, CYP1B1, CYP4A22, CYP2W1, CYP1A1, CYP51A1, ADH7, CYP2A6, CYP2F1,
CYP2C9, CYP26C1, CYP2C19

Gene set: Defective CYP2R1 causes Rickets vitamin D-dependent 1B (VDDR1B)
